# Animal Mammary Neoplasms

Organism: Rattus norvegicus
Source: Rat Genome Database disease ontology annotations
Evidence codes: IEP expression pattern; ISO sequence orthology

Tumors or cancer of the MAMMARY GLAND in animals (MAMMARY GLANDS, ANIMAL).

Genes annotated directly (164):
- Cdh1: ISO from CTD PMID:16316942
- Sod1: IEP PMID:17157473
- Ppara: ISO from CTD PMID:11137312
- Col5a1: ISO from CTD PMID:12376462
- Lin7a: ISO from CTD PMID:12376462
- Hras: ISO from CTD PMID:8185828
- Ube2i: ISO from CTD PMID:16316942
- Krt71: ISO from CTD PMID:16316942
- Basp1: ISO from CTD PMID:12376462
- Comt: ISO from CTD PMID:18424824; ISO PMID:6337293
- Mir100: ISO from CTD PMID:24447120
- Dusp6: ISO from CTD PMID:16316942
- H3f3b: ISO from CTD PMID:16316942
- Fabp4: ISO from CTD PMID:16316942
- Aqp1: ISO from CTD PMID:12376462
- Xdh: ISO from CTD PMID:12376462
- Mdh2: ISO from CTD PMID:12376462
- Mir199a2: ISO from CTD PMID:24447120
- Ptbp1: ISO from CTD PMID:12376462
- Spint2: ISO from CTD PMID:16316942
- Brca1: ISO from CTD PMID:12203372
- Rassf1: ISO from CTD PMID:20008439
- Rpl6: ISO from CTD PMID:12376462
- Acsl1: ISO from CTD PMID:16316942
- S1pr1: ISO from CTD PMID:12376462
- Ndn: ISO from CTD PMID:21489049
- Eno1 (enolase 1): ISO from CTD PMID:12376462
- Rcn1: ISO from CTD PMID:16316942
- Wnt6: ISO PMID:18649356
- Srsf2: ISO from CTD PMID:16316942
- Stmn1: ISO from CTD PMID:12376462
- Igf2: IEP PMID:18421211
- Rbp1: ISO from CTD PMID:12376462
- Ucp2: ISO from CTD PMID:16316942
- Sox9: ISO from CTD PMID:16316942
- Alcam (activated leukocyte cell adhesion molecule): ISO from CTD PMID:16316942
- Hnrnpa1: ISO from CTD PMID:16316942
- Sgk1 (serum/glucocorticoid regulated kinase 1): ISO from CTD PMID:16316942
- Cnn3: ISO from CTD PMID:12376462
- Sncg: ISO from CTD PMID:16316942
- Fn1 (fibronectin 1): ISO from CTD PMID:12376462
- Tle4: ISO from CTD PMID:12376462
- Ran: ISO from CTD PMID:12376462
- Stat5a: ISO from CTD PMID:12376462
- Tubb2b: ISO from CTD PMID:12376462
- Gatm: ISO from CTD PMID:16316942
- Ntrk3: ameliorates, ISO PMID:20802235
- Ephx1: ISO from CTD PMID:12376462
- Relb: ISO PMID:12897145
- Slc12a2: ISO from CTD PMID:12376462
- S100a6: ISO from CTD PMID:16316942
- Erbb2: ISO from CTD PMID:38892447
- Prl: ISO from CTD PMID:16316942
- Il6st: ISO from CTD PMID:12606953
- Ggt1: ISO from CTD PMID:12376462
- Mmp9: treatment, ISO PMID:23714264
- Notch4: ISO PMID:8030284
- Insig1: ISO from CTD PMID:12376462
- Thrsp: ISO from CTD PMID:16316942
- Selenop: ISO from CTD PMID:12376462
- Pebp1: ISO from CTD PMID:12376462
- Ezr: ISO from CTD PMID:12376462
- Pdgfa: ISO from CTD PMID:12376462
- Adcy5 (adenylate cyclase 5): ISO from CTD PMID:12376462
- Ptger1: ISO from CTD PMID:11751431
- Psma4: ISO from CTD PMID:16316942
- Wnt3: ISO PMID:10918574
- Pgr: ISO from CTD PMID:15637090
- Cd40: treatment, ISO PMID:15922965
- Ccr3: ISO PMID:19787232
- Mir10a: ISO from CTD PMID:24447120
- Snrpd3: ISO from CTD PMID:16316942
- G0s2: ISO from CTD PMID:16316942
- Anxa4: ISO from CTD PMID:16316942
- Trps1: ISO from CTD PMID:16316942
- Lpl: ISO from CTD PMID:12376462
- Padi4: ISO from CTD PMID:12376462
- Tmem37: ISO from CTD PMID:21489049
- Tkt: ISO from CTD PMID:12376462
- Ccnd1: ISO from CTD PMID:12376462
- Plk2: ISO from CTD PMID:12376462
- Psme1: ISO from CTD PMID:16316942
- Rel: ISO PMID:12897145
- Id4: ISO from CTD PMID:14633621
- Dbi: ISO from CTD PMID:12376462
- Atp5if1: ISO from CTD PMID:12376462
- Gss: ISO from CTD PMID:12376462
- Anxa2 (annexin A2): ISO from CTD PMID:22248470
- Tpm3: ISO from CTD PMID:12376462
- Gata3: ISO from CTD PMID:16316942
- Furin: ISO from CTD PMID:12376462
- Stat3: ISO from CTD PMID:16316942
- Pkm: ISO from CTD PMID:16316942
- Epcam: ISO from CTD PMID:16316942
- Vamp8: ISO from CTD PMID:16316942
- Fut2: disease progression, IEP PMID:78984
- Cdc42: ISO from CTD PMID:16316942
- Tgfa: ISO from CTD PMID:8603490
- Tsc22d1: ISO from CTD PMID:16316942
- Lsr: ISO from CTD PMID:12376462
- Map2k6: ISO PMID:17016428
- Tp53i3 (tumor protein p53 inducible protein 3): ISO from CTD PMID:21489049
- Ins1: ISO from CTD PMID:21558470
- S100a8: ISO from CTD PMID:22248470
- Mif: ISO from CTD PMID:12376462
- Cdkn1a: onset, ISO PMID:11103935
- Mrc2: ISO from CTD PMID:16316942
- Prlr (prolactin receptor): ISO from CTD PMID:16316942
- Kdr: ISO PMID:19888452
- Esr1: ISO from CTD PMID:15637090
- Phb1: ISO from CTD PMID:12376462
- Rasa1: ISO from CTD PMID:12606953
- Rps14: ISO from CTD PMID:16316942
- Actb: ISO from CTD PMID:16316942
- Tf: ISO from CTD PMID:16316942
- Krt5: ISO from CTD PMID:12376462
- Cdk4: ISO from CTD PMID:12376462
- Pik3r1: ISO from CTD PMID:12606953
- Mir10b: ISO from CTD PMID:24447120
- Mgp: ISO from CTD PMID:12376462
- Ccnh: ISO from CTD PMID:12606953
- Actn4: ISO from CTD PMID:12376462
- Scd: ISO from CTD PMID:12376462
- Rb1: ISO from CTD PMID:14522882; ISO PMID:21364977
- Kitlg (KIT ligand): ISO from CTD PMID:16316942
- Kng1: ISO from CTD PMID:22248470
- Apc: ISO from CTD PMID:9111214
- Egfr (epidermal growth factor receptor): ISO from CTD PMID:8603490
- Eif5a: ISO from CTD PMID:16316942
- Efemp1 (EGF-like fibulin extracellular matrix protein 1): ISO from CTD PMID:12376462
- Areg: IEP PMID:18421211
- Gda: ISO from CTD PMID:12376462
- Gnai2 (G protein subunit alpha i2): ISO from CTD PMID:16316942
- Hba-a1: ISO from CTD PMID:12376462
- Nsmf: ISO from CTD PMID:12376462
- Ywhaz: ISO from CTD PMID:12376462
- Rpl3: ISO from CTD PMID:16316942
- F11r: ISO PMID:21695058
- Mpzl1: ISO from CTD PMID:16316942
- Ptn: ISO from CTD PMID:16316942
- Coro1a: ISO from CTD PMID:21489049
- Scarb1: ISO from CTD PMID:12376462
- Cask: ISO from CTD PMID:12376462
- Lgals7: ISO from CTD PMID:16316942
- Capzb: ISO from CTD PMID:16316942
- Actg1: ISO from CTD PMID:16316942
- Slc25a10: ISO from CTD PMID:12376462
- Csn3: ISO from CTD PMID:16316942
- Prdx2 (peroxiredoxin 2): ISO from CTD PMID:16316942
- Mir145: ISO from CTD PMID:24447120
- Fgf2: ISO PMID:22407271
- Anxa1: ISO from CTD PMID:12376462
- Csn2: ISO from CTD PMID:16316942
- Mir205: ISO from CTD PMID:24447120
- mt-Co1: ISO from CTD PMID:12376462
- Wnt1: ISO PMID:10918574
- Rasgrf2: ISO from CTD PMID:12606953
- Eef1a1: ISO from CTD PMID:12376462
- Pgam1 (phosphoglycerate mutase 1): ISO from CTD PMID:16316942
- Esr2: ISO from CTD PMID:15637090
- Id3: ISO from CTD PMID:12376462
- Rbp4: ISO from CTD PMID:16316942
- Cds1 (CDP-diacylglycerol synthase 1): ISO from CTD PMID:16316942
- Des: ISO from CTD PMID:12376462

Further genes annotated to more specific terms (155):
Bst2, Cdkn2a_v2, Runx1, Tgfbr2, Col18a1, Hp, Hnrnpab, Ccne1, Agt, Snx9, Tnfsf10, Lnpep, Mmp15, Casp9, Kit, Bgn, Lhcgr, Hmox1, Ar, Akt1, Bak1, Stc2, Terc, Frmpd1, Casp7,
Tgfbr1, Dusp1, Erbb3, Ncoa1, Ptgs2, Ccnd3, Pin1, Cdkn1b, Bad, Epo, Tp53, Ccnb1, Xiap, Mapk3, Krt7, Gh1, Dnmt3b, Map2k7, Wnt3a, Vdr, Mir155, Ccr5, Setd2, Txnip, Shc1<em6Mcwi>,
Wnt5b, Ctnnb1, Mmp13, Cdkn2a, Wnt2, Xrcc3, Igf1, Rxra, Epor, Apaf1, Wnt7a, Mtor, Cad, Erbb4, Stat1, Fgf7, Cav1, Cdh13, Pak4, Casp1, Nudt1, Pcna, Nfe2l2, Ptk2, Ptprb,
Antxr1, Agtr2, Socs1, Shc1, Afp, Arhgap5, Mmp2, Cdk2, Pcp4, Gsk3b, Casp8, Cdc25a, Stat6, Ilk, Socs3, Flt3, Akt2, Vegfa, Mapk1, Tdg, Il1rn, Apoe, Fbxo10, Bard1, Tgfb1,
Cdk6, Id1, Bax, Csf1, Lep, Wnt7b, Clu, Sod2, Agtr1a, H19, Fgf8, Mmp7, Oxt, Spp1, Rela, Il18bp, Tnfrsf10b, Abcg2, Ddr1, Tyms, Alox5ap, Bcl2l1, Adipoq, Cd44, Fgf10,
Tnf, Thbs1, Cd274, Bcl2, Rnpep, Itgb3, Pten, Abcb1a, Muc1, Ca9, Hif1a, Fas, Tff1, Cdkn2a_v1, Il10, Parp1, Map2k3, Gsn, Abcb1b, Myc, Cdkl2, Dio1, Aurka, Mmp3, H2ax,
Casp3, Csnk2a1, Mmp1, Ccna2, Plau

Identifier: DOID:9000403
Synonyms: animal mammary neoplasm; mammary neoplasm; mammary neoplasms
Parent terms: is a Animal Diseases; is a Breast Neoplasms
Child terms with annotated genes: Experimental Mammary Neoplasms (294)
